# Unclassified alkyl or aryl (other than methyl) transferases (AAT-U)

Organism: Drosophila melanogaster
Source: FlyBase gene groups

Members (13):
CG2006, CG4338, Agps, Dhps, Sam-S, Dtwd2, NANS, SpdS, Dph2, CG31381, Dph1, Hmbs, Sms

Identifier: FBgg0001120
Parent terms: subgroup of Alkyl or aryl (non-methyl) transferases (AAT)
